# NADH dehydrogenase (ubiquinone) activity

Organism: Arabidopsis thaliana
Source: Gene Ontology annotations
Aspect: molecular function
Evidence codes: IBA biological aspect of ancestor; IDA direct assay; IEA electronic annotation; ISS sequence or structural similarity; TAS traceable author statement

Catalysis of the reaction: NADH + ubiquinone + 5 H+(in) = NAD+ + ubiquinol + 4 H+(out).

Genes annotated directly (8):
- AT2G07689 (NADH-Ubiquinone/plastoquinone (complex I) protein): contributes to, IBA
- AT3G07480 (2Fe-2S ferredoxin-like superfamily protein): contributes to, IDA PMID:33768254
- FRO1: enables, ISS PMID:12084824
- MTACP-1 (mitochondrial acyl carrier protein 1): contributes to, IDA PMID:33768254
- mtACP2 (mitochondrial acyl carrier protein 2): contributes to, IDA PMID:33768254
- nad7 (NADH dehydrogenase subunit 7): contributes to, IBA | enables, IEA
- ND2: contributes to, IBA | enables, TAS PMID:8737990; IEA
- ndhB (NADH dehydrogenase subunit 2): contributes to, IBA | enables, IEA

Genes annotated directly: enables, IEA (18):
- ND5
- nad6 (NADH dehydrogenase subunit 6)
- ndhJ (NADH dehydrogenase subunit J)
- CI51 (51 kDa subunit of complex I)
- AT4G02580 (NADH-ubiquinone oxidoreductase 24 kDa subunit)
- ndhG (NADH dehydrogenase subunit 6)
- ndhD (NADH dehydrogenase subunit 4)
- nad4 (NADH dehydrogenase subunit 4)
- NAD9
- AT2G07786 (miscRNA)
- nad4L (NADH dehydrogenase subunit 4L)
- AT1G16700 (Alpha-helical ferredoxin)
- ND1
- ndhI (NADH dehydrogenase subunit I)
- AT1G79010 (Alpha-helical ferredoxin)
- AT2G07785 (NADH dehydrogenase family protein)
- EMB1467 (NADH-ubiquinone dehydrogenase)
- ndhF (NADH dehydrogenase subunit 5)

Genes annotated directly: enables, IEA; IBA (4):
AT2G07751, AT5G11770, ndhC, ndhK

Identifier: GO:0008137
Synonyms: ubiquinone reductase activity
Parent terms: is a NADH dehydrogenase activity; is a electron transfer activity; is a proton transmembrane transporter activity; is a oxidoreduction-driven active transmembrane transporter activity; is a oxidoreductase activity, acting on NAD(P)H, quinone or similar compound as acceptor; is a active monoatomic ion transmembrane transporter activity
